respiratory chain complex III
Mus musculus, Gene Ontology annotations

A protein complex that transfers electrons from ubiquinol to cytochrome c and translocates two protons across a membrane. The complex contains a core structure of three catalytic subunits: cytochrome b, the Rieske iron sulfur protein (ISP), and cytochrome c1, which are arranged in an integral membrane-bound dimeric complex; additional subunits are present, and vary among different species.

Identifier: GO:0045275
Synonyms: complex III; cytochrome bc(1) complex; cytochrome bc1 complex; ubiquinol-cytochrome c oxidoreductase complex; ubiquinol-cytochrome-c reductase complex
Parent terms: is a cytochrome complex; is a respiratory chain complex; is a transmembrane transporter complex; is a oxidoreductase complex
Aspect: cellular component
Evidence codes: IBA biological aspect of ancestor; IDA direct assay; IEA electronic annotation; ISO sequence orthology

Genes annotated directly (10):
- Cyc1 (cytochrome c-1): part of, IDA PMID:34616041; IDA PMID:38575788; IEA; ISO
- mt-Cytb (cytochrome b, mitochondrial): part of, IDA PMID:38575788; IEA; IBA; ISO
- Uqcr10 (ubiquinol-cytochrome c reductase, complex III subunit X): part of, IDA PMID:34616041; IDA PMID:38575788; IEA; IBA; 1 more
- Uqcr11 (ubiquinol-cytochrome c reductase, complex III subunit XI): part of, IDA PMID:34616041; IDA PMID:38575788; IEA; ISO
- Uqcrb (ubiquinol-cytochrome c reductase binding protein): part of, IDA PMID:34616041; IDA PMID:38575788; IEA; IBA; 1 more
- Uqcrc1 (ubiquinol-cytochrome c reductase core protein 1): part of, IDA PMID:34616041; IDA PMID:38575788; ISO; IEA
- Uqcrc2 (ubiquinol cytochrome c reductase core protein 2): part of, IDA PMID:24154540; IDA PMID:31536960; IDA PMID:34616041; IDA PMID:38575788; 3 more
- Uqcrfs1 (ubiquinol-cytochrome c reductase, Rieske iron-sulfur polypeptide 1): part of, IDA PMID:34616041; IDA PMID:38575788; IBA; ISO; 1 more
- Uqcrh (ubiquinol-cytochrome c reductase hinge protein): part of, IDA PMID:34616041; IDA PMID:38575788; IBA; ISO; 1 more
- Uqcrq (ubiquinol-cytochrome c reductase, complex III subunit VII): part of, IDA PMID:34616041; IDA PMID:38575788; IEA; IBA; 1 more
